# Sinoatrial node (SAN) cell, Heart

Organism: Mus musculus
Source: CellMarker 2.0
Tissue: Heart
Condition: normal

Marker genes (17):
- Apold1 (apolipoprotein L domain containing 1): experiment (PMID 33436583)
- Col1a1 (collagen, type I, alpha 1): experiment (PMID 33436583)
- Cpne5 (copine V): experiment (PMID 31284824)
- Ednrb (endothelin receptor type B): experiment (PMID 33436583)
- Gjc1 (gap junction protein, gamma 1): experiment (PMID 31284824)
- Hcn1 (hyperpolarization activated cyclic nucleotide gated potassium channel 1): experiment (PMID 31284824, 33436583)
- Hcn4 (hyperpolarization-activated, cyclic nucleotide-gated K+ 4): experiment (PMID 31284824, 33436583)
- Igfbp5 (insulin-like growth factor binding protein 5): experiment (PMID 31284824)
- Isl1 (ISL1 transcription factor, LIM/homeodomain): experiment (PMID 31284824)
- Ntm (neurotrimin): experiment (PMID 31284824)
- Pde1a (phosphodiesterase 1A, calmodulin-dependent): experiment (PMID 33436583)
- Rgs6 (regulator of G-protein signaling 6): experiment (PMID 31284824)
- Ryr3 (ryanodine receptor 3): experiment (PMID 33436583)
- Shox2 (SHOX homeobox 2): experiment (PMID 31284824)
- Smoc2 (SPARC related modular calcium binding 2): experiment (PMID 31284824)
- Tbx18 (T-box18): experiment (PMID 31284824)
- Tbx3 (T-box 3): experiment (PMID 31284824)

Papers: Transcriptomic Profiling of the Developing Cardiac Conduction System at Single-Cell Resolution. Circulation research 2019 (PMID 31284824) | Cellular and molecular landscape of mammalian sinoatrial node revealed by single-cell RNA sequencing. Nature communications 2021 (PMID 33436583)
